Organism: Homo sapiens
Source: ChIP-Atlas target genes
Method: ChIP-seq peaks within 1 kb of the transcription start site, averaged over public experiments; at most 1,000 genes are listed

Genes ranked by mean peak score (1000):
SCRIB, H4C11, H4C12, ZC3H10, H1-2, H4C15, H4C14, H1-4, H2BC5, H3C13, H2BC18, KRABD2, H2BC26, H2AC25, H4C9, FLOT1, H4C3, H3C15, H3C14, H2BC21, H2AC21, H2AC20, C18orf32, PEX39, SNAPC5,
ZNF34, SUMF2, CLPB, MRPL53, H4C1, H3C1, SCAMP3, VPS28, POLG2, SECISBP2, H2BC4, H2AC11, H2BC11, H2AC6, DVL2, CBX4, CHD8, THOC6, HCFC1R1, IER3, H3C7, EPN1, NRAS, H2BC12, H2AC12,
H2BC15, H2AC15, H4C5, H4C2, POLR3E, PRKACA, TGFB1I1, NAT10, AKAP8, H1-3, H2AC19, H2AC18, CCDC85B, RAD23A, DNAJB14, ATAT1, MRPL28, TLCD1, MGRN1, FBXW9, DDAH2, GPN2, SYCE2, H3C2, PYGO2,
LOC101928120, TMEM179B, EDC4, ZBTB4, POLR2A, SGSM3, MTRNR2L8, SRA1, ZNHIT2, ABCA7, H4C4, CD68, GPAA1, PPIA, PHF1, B3GALT4, DNAJC9, DAPK3, PRKRIP1, H2BC17, H2AC17, RNF225, MAN2C1, SP3, H2BC12L,
AMDHD2, NKIRAS1, CFAP418, TSSC4, CHMP2A, MTRNR2L2, POMZP3, FAM131A, TMEM230, COX18, H3-3B, SRRT, TPM1, SLF2, VEZF1, H3C10, POFUT4, GSTO2, SRCAP, LOC730183, NOLC1, EIF4A1, EXOSC6, H4C8, SACK1E,
CCAR2, FRMD6, GANAB, VWA7, PDE4A, TIMM13, NR1D2, RAB11A, GATD3B, GATD3, ZNF423, HMGB1, ABCF3, CALM2, MT1E, USPL1, EIF1, CRTC2, NOP2, PABPC1, MEMO1, TOB2, H3-7, H3C11, FLOT2,
SYNRG, CSE1L, EEF1A1, H2AC16, CCDC90B, SCFD1, CYRIB, ZCCHC4, H4C16, H3C4, PRKAG1, IPO4, ZNF513, MRPL24, CCNDBP1, MMP24OS, MMP24-AS1-EDEM2, SELENOH, RGL2, KLF6, RPL6, HNRNPH1, PIP4K2B, MRM1, GPR137,
INTS6, MYG1, USP48, CSNK1G1, NFYC, GABARAP, KLF7, FDX2, CEMP1, C1orf159, TOM1, MAZ, SPSB2, H4C13, GCN1, LENG9, POM121C, BAZ2A, PABPN1, KLHL12, PACS1, MOV10, RBM4, ZC3H6, SRCIN1,
MT2A, MIS18A, NUDT17, CCDC138, CUL7, SURF6, WDR4, E2F3, CD320, TTC9B, ADNP, RFX3, SLC25A42, HEXIM1, RCCD1, ERAP1, PSEN1, PDSS2, KMT2E, MRPS28, H2BC6, TSPAN31, PRRT2, PPP1R35, LHB,
MARCHF7, NDUFS3, KBTBD4, H2AX, UBB, TFAP4, SIRT7, USP21, ZC3H4, H2BC13, H2AC13, KTI12, PTPN11, C5orf24, NPM1, PMF1-BGLAP, PMF1, SRSF6, VCP, PCIF1, WDR6, GSK3B, ID1, SLC7A6, MROH6,
MXD1, POLD1, TUBB, H2AC4, PSMG1, SERPINH1, ZNF653, NUCKS1, ING5, H2BC14, H2AC14, EHMT1, HNRNPF, NABP1, H3C3, SGPL1, SETD5, TPGS2, PWWP3A, MAD1L1, TMEM223, FUS, VARS2, HSP90AB1, SRSF7,
ORAI3, ZBTB25, ZBTB1, JMJD7-PLA2G4B, JMJD7, GALE, WDR24, GTF2A2, RNF187, SEC31A, DARS1, PHKG2, CS, LRP2BP, ANKRD37, CIRBP, PCBP2, MTF1, SFN, CKS2, NAT14, MRPL40, HIRA, ROGDI, UBE2D3,
KICS2, TAX1BP1, TOPORS, TAF1D, TZMP1, BKGD, ARFGAP2, TMEM9B, JUP, TUSC2, LUC7L2, PCBP4, AREG, SLC35A2, GTF2IRD2B, PTP4A1, CELSR3, HNRNPA3, SLC25A51, LLGL2, PLEKHN1, TTLL3, AGAP11, ZBTB20, LPAR2,
HEXIM2, CSKMT, C11orf98, PPP1R37, CCDC107, PAIP2, GPSM3, RIT1, CPSF1, AURKAIP1, SIX5, EIF4A2, IMPDH2, MATR3, HECTD2, EIF3A, HSPH1, NXF1, TSTD1, MPV17, HMGA1, BSCL2, RBX1, USP3, TUBA1B,
FAM174C, ST3GAL3, VPS9D1, DPH7, FAM120C, H2BC7, H2AC7, MED11, NUP62, IL4I1, ATF5, PAQR4, CCDC24, MAT2A, B4GAT1, COX20, SH3BGRL3, ZNF580, ZFP1, ZBTB5, AGO3, RNH1, APOE, SNX16, POU2F1,
TUBGCP6, STMN1, GRAMD2A, PIGV, ENOSF1, TULP3, EXOSC10, DUSP28, ANKMY1, MIER1, KPTN, FBXW4, ADAT1, HMGN2, ECI1, H2AJ, MRPL12, SCO2, ATP5F1E, PSMA6, PPRC1, FIS1, TGFB2, SNX14, POLR3D,
INTS2, MADD, STARD7, MAN1B1, RABGAP1, B3GAT3, TRIM27, D2HGDH, POLR2H, MPHOSPH8, INPP5K, SFPQ, H2BC9, TMC4, TLCD2, CYB561D1, CTDSPL, VPS39, DALRD3, ELMO3, DNAJB12, PARP2, UBTD1, MMS19, CAP1,
ZNF35, RABIF, CHEK1, TARBP2, CCN1, DPM2, SLC3A2, TYSND1, ANKRD13D, ZNF518A, NTMT1, PANK1, GTF2IRD2, CFAP53, CREBZF, SLC33A2, WDR83OS, WDR83, CLN8, NANOS1, ATXN2L, NAGK, BEGAIN, TRIB3, OSGEPL1,
EPCAM, SRSF2, MFSD11, CDK11A, HNRNPA2B1, CBX3, KRTAP3-1, INTS15, CCDC97, TAF2, CLIC3, MDM2, SLC38A2, PYROXD2, MYNN, NDUFB2, CRPPA, SRSF5, SOD2, STT3B, BCAR3, RBBP8, RPP21, MAP3K6, BUB3,
SLC25A28, HSCB, CHEK2, SREBF1, UCKL1, STRADA, ZFTRAF1, TBC1D5, CDC6, EPC1, TMEM120A, DHPS, SNAP47, LIMS1, HDAC4, HAX1, TRMT112, PRDX5, SLC22A4, ZFP36L2, ANKFY1, SCAF1, POGZ, TRIM37, EEF1AKMT1,
ZNF143, MED26, AP2S1, PPM1A, LDAH, THNSL1, MAPK8IP3, ANP32B, SMPDL3A, PRMT5, BRPF3, TIAL1, SMG9, DAZAP2, WBP4, RAB5B, ELF1, TLE3, ARHGEF39, SLC25A10, HPS1, SLC39A10, TARDBP, OARD1, NFYA,
ANKRD12, FAM228B, TUBA1C, POP5, CAAP1, SLC71A1, POMT1, RGS10, ATF4, TPT1, MAP2K7, DDX5, HNRNPDL, TTC3, PIGP, ARHGEF1, WT1, MTIF3, SFXN5, CLSPN, ZZEF1, ZNF587, LDLR, CYB5D2, ATL2,
DRC8, ZNF672, NPM3, PRR12, PDE7A, DIDO1, SF3B6, DHRS11, TRERF1, POMT2, GSTZ1, CASP2, SRSF4, IRF7, WBP1L, RNF6, H3C8, ZNF446, USP22, SETD6, JMJD8, TFAM, SPTSSB, GTF2I, MTHFD2,
MCRIP1, XKR8, S100A13, CHTOP, PIGW, MYO19, LMNB1, GART, ZNF217, RPIA, GLE1, THAP3, MRPS18B, OVCA2, ADK, SIPA1L1, MST1, RDH11, COQ3, SLC25A6, TXN2, CDH24, CAPNS1, TRIM25, BAG6,
USP40, MRNIP, C1orf216, C20orf144, TASOR, MAML1, NDUFB10, ROMO1, NFS1, EZR, UGP2, C1orf56, PBLD, HNRNPH3, XPNPEP3, TYMSOS, TYMS, ST13, OSTC, DONSON, PLEC, ARRDC3, MCM7, AP4M1, DPYSL2,
C7orf25, VTI1B, TCAIM, GET4, SLC12A6, PCNA, RMI1, HNRNPK, CAD, SGF29, NAXE, YWHAZ, SLC25A17, OGA, CFTR, KRT8, HMCES, ZNF384, H1-5, DST, BEND6, NHEJ1, HSP90AA1, PDCD6IP, MTFR2,
C5orf15, RALGDS, PRAF2, S100A10, RHOB, H3-4, PDP1, TRABD, RNF220, LRRC24, TAF10, UFSP1, TTC33, SERTAD2, MSH2, PDF, ASCC1, ANAPC16, ANXA3, ACAT2, STYX, TIGD3, NUMBL, GABPB1, YARS1,
S100PBP, CEP192, ATP5MC2, ATXN7, CDK1, USF2, OXR1, LRRC20, HNRNPU, SRSF10, GPX1, DUSP14, TEX264, FANCG, DGKH, CITED2, KANSL1L, TEF, RAPGEF3, BRMS1L, DIAPH1, DDX19B, AARS1, ADCK2, RARS1,
HDAC7, YEATS4, MOB4, YAP1, LIN37, CXorf38, TMSB10, PIP5KL1, CAMK2D, RAD52, PNPLA6, APTX, RBM23, C16orf46, KPNB1, ACTB, IMPA1, PKM, GCAT, CDC7, ACBD5, FAM219B, TMED1, LOC100287896, LIPT2,
ZNF24, KPNA2, SLC25A13, MORF4L1, SIRT4, SPEF1, CD2BP2, ZFP90, TMEM70, EPM2A, P4HA1, GMCL1, RIPK1, LZTR1, ELK4, KIFBP, AMD1, ZBTB3, IRF2BPL, ZNF497, MGAT1, KAT7, GADD45A, RANBP2, NME2,
MRPL16, ZCCHC8, NECAB3, TDRD3, PCBD1, ZNF77, IVNS1ABP, UBC, C12orf57, PCYT2, WDR13, FMC1-LUC7L2, FMC1, SF3A3, FBXO22, SYNCRIP, JPT1, RORA, MARVELD1, BATF3, UTP18, KGD4, MBTD1, BMP2K, ATAD3A,
BNIP1, DDX59, NEK9, CCNB2, MAGEF1, JADE1, RCC2, DYNLRB1, PHF19, KRABD5, BANP, DDX56, SCAF8, SLC16A6, ARSG, UNK, MRPS2, PIERCE1, RNF14, LRRC73, MAP3K2, TTC27, BACC1, TMOD1, LACC1,
CCDC122, TEDC2, RUFY2, C1QTNF6, NBN, THG1L, NUCLEOLIN, TENT4A, ZFR, SNRPE, CAV1, SHOC2, HMBS, BBIP1, WDR73, HSPE1-MOB4, HSPE1, HSPD1, SMN2, SMN1, ACIN1, NFIC, MSH4, TMEM267, U2AF2,
AJM1, TM2D3, FBXL17, HSPA6, FAM133B, OTUD4, H3C12, SP2, RPS5, ZNF362, SMCHD1, MSTO1, PCBD2, NDST2, ZFP91, RUNX1, PGD, IMMP2L, AMH, PSMB10, FAM53B, C6orf62, ADAMTSL5, ZBTB35, CAMTA2,
RAB1B, EIF4G2, SLC35E2B, MPI, MICU2, CMAS, ITFG2, CHAC2, BMI1, PSTK, SRBD1, HNRNPUL1, KCTD1, OMA1, DAB1, RILP, NFE2L2, TMEM183A, IRF9, FARP2, TTYH2, ZNF584, RERE, ETAA1, DHX30,
HBP1, XPO1, SARNP, PLK4, ORMDL2, PPP1R27, ERBIN, ERCC1, DDX3X, ZCCHC3, PABPC4, MED13, G3BP2, PTPN23, CETN3, PLK2, C8orf58, JMJD1C, COMMD10, RBBP5, PRMT2, SIDT2, HDAC10, TM9SF3, INPP5E,
ZNF410, NSD2, TAOK2, TBK1, NUDCD2, HMMR, ZNF581, SMIM10L1, PRH1-TAS2R14, DUSP12, SIRT5, TRIB1, TPRKB, SET, IFRD1, ANKRD26, TFPT, PRPF31, LPXN, SSH3, PNRC1, RCN1, HSPA8, EED, ACYP2,
MCCD1, SLC1A5, LEKR1, NDUFA6, PDLIM5, L3HYPDH, JKAMP, COMMD1, CCT4, CCNL2, RABGEF1, HEATR5B, GPATCH11, TRMO, PPA2, HSD17B8, ESRP2, LRP8, MEPCE, RSRP1, HIPK3, TKFC, DDB1, ZNF574, CTBS,
MRPL34, C1orf74, LAMTOR1, SIPA1, PCBP1, RRAS, ZNF248, IRF2BP2, CAMSAP2, PTPA, EXT1, CRAT, DDI2, ZNF3, RGPD2, RGPD1, TACO1, ZBTB2, TXNDC17, KIAA0753, CCDC117, RPL41, PCGF2, GJB3, TMEM35B,
ALG13, CLDND1, NDUFA2, IK, SPG11, LAGE3, TRIM39, TRA2B, SCG5, STIP1, KAT5, TEX22, CORO6, RNF13, EIF4B, KDM4B, GTF2H5, HNRNPD, EDEM1, GGNBP2, ATP6V0B, ACADVL, EXOC7, ISY1-RAB43, ISY1

Factor: SUPT6H (SPT6 homolog, histone chaperone and transcription elongation factor)
